Organism: Rattus norvegicus
Source: miEAA, miRWalk GO mature

microRNAs (11):
rno-miR-1-3p rno-miR-124-3p rno-miR-132-3p rno-miR-133a-3p rno-miR-133b-3p rno-miR-206-3p rno-miR-21-5p rno-miR-290 rno-miR-29b-3p rno-miR-30c-5p rno-miR-494-3p

microRNA set: GO0016477 cell migration
